# 3p deletion syndrome

Organism: Homo sapiens
Source: Enrichr library Rare Diseases AutoRIF ARCHS4 Predictions
Set type: genes associated with a disease
Resource: https://amp.pharm.mssm.edu/geneshot/

Genes (200):
TMEM151B, DOCK3, ZFYVE9, PAFAH1B1, STX1B, GABRA1, SYT7, SULT4A1, WDFY3, GABRG2, KCNC3, KIF3C, CACNA1B, AK5, CADM2, GPRC5B, ANK2, AKAP11, SPTBN1, PI4KA, AKAP6, RABGAP1, CPLX2, RIMS4, MEGF8,
ASPNAT, SPTBN2, ARHGAP21, CHN1, ADAM22, LMTK2, NDRG4, SLC6A17, ARPP21, UNC13A, KIAA1549L, SECISBP2L, SYN1, B3GAT1, KALRN, KCNQ2, SV2B, PRRC2B, DIRAS1, CAMK2A, SV2A, POGZ, RAB3A, PLPPR4, RASGRF1,
GABBR1, USP22, DYNC1H1, DNAJC6, SMARCC2, NRCAM, COBL, ZBTB18, PPP2R2C, PTPRS, GRIN1, KIF1B, CLIP3, PDZD4, RIMS3, RP3-403A15.5, HERC1, MAP1A, NCAM1, ARHGEF25, NCS1, SLC22A17, PHYHIP, GRIN2A, CLASP1,
GALNT17, BSN, ATP1A3, LARGE1, SYT1, SNAP25, MAPK8IP2, APLP1, SYT11, ATP6V0A1, TPPP, NCDN, SLC12A5, MACF1, MCF2L, PPFIA3, ATP2B3, HECTD4, DLG4, ATRNL1, YWHAG, GDI1, RPH3A, ADGRL1, SORT1,
FAIM2, SLC1A2, NFASC, DNM1, SCAMP5, ARNT2, MYO5A, ATP9A, ATP2A2, KCNA2, ADGRB2, CAMK2B, ADCY1, DNM3, PREPL, SPTBN4, GAS7, SCN2A, MTCL2, LARP1, CACNA2D1, BRSK1, TMOD2, CLASP2, UBR4,
SPTAN1, NPTXR, FAM163B, KIF5A, ACACA, MAP2, PACSIN1, EPB41L3, DST, KCNJ9, C14orf132, PRKCG, HUWE1, PRKCE, VSNL1, FAM131B, TRRAP, CLSTN3, HERC2, DCLK1, CKAP5, PTPRD, ARHGAP35, ST8SIA3, MAPK8IP1,
SYP, YWHAH, RAPGEF5, KIF1A, KCNC1, RAB6B, NYAP1, PEX5L, STXBP1, MTURN, SEPTIN3, GTF2I, NRXN2, CELSR3, ADAM11, EPB41L1, INPP5F, FAM168A, CLCN4, ZNF704, DLG2, GABRA4, HTT, GABRD, SCN8A,
OLFM1, LONRF2, HCN1, MYCBP2, WNK1, CADM3, SNAP91, AGAP1, SLC17A7, GNAO1, DIRAS2, PANK3, PSD3, CALM3, SLC8A2, DLGAP1, RP5-1187M17.10, LYNX1, TNPO2, HIPK2, TAOK1, EIF4G3, HPCAL4, UBR3, SYN2
